Disease: monilethrix-3
Species: Homo sapiens
Database: GenCC gene-disease validity submissions
Identifier: MONDO:0700342

Genes (1):
- KRT83 (keratin 83): moderate (autosomal dominant, PanelApp Australia) PMID:15744029 PMID:25557232
